Organism: Homo sapiens
Source: Enrichr library Rare Diseases GeneRIF ARCHS4 Predictions
Set type: genes associated with a disease
Resource: https://www.ncbi.nlm.nih.gov/gene/about-generif

Genes (200):
ACTN1, ACTN4, ADAM9, ADAMTS1, ADAMTS12, ADAMTS2, ADGRA2, ADGRF4, AFAP1, AHNAK2, AJUBA, ALDH1L2, AMOTL1, ARSJ, ATP2B4, BCAR1, BMP1, CALD1, CALU, CAV1, CAVIN1, CCDC80, CCN1, CCND1, CD151,
CD248, CDC42BPB, CDH11, CDH3, CERS3, CHPF, CHPF2, CHST3, CLCA2, CLDN1, CLIC4, CLMP, CNOT12, COL12A1, COL16A1, COL17A1, COL1A1, COL1A2, COL4A2, COL5A1, COL5A2, COL6A1, COL6A2, COL6A3, COL7A1,
COPZ2, CREB3L1, CRIM1, DDR2, DKK3, DSC3, DSG3, DSP, EFEMP2, EHD2, EMILIN1, EVC, EXT1, EXT2, FBLIM1, FBLN2, FBLN5, FBN1, FKBP10, FKBP9, FLNA, FLNB, FN1, FRMD6, FSTL1,
GALNT2, GAS6, GJB3, GJB5, GNG12, GPC1, GREM1, HDLBP, HEG1, HTRA1, IFFO2, IGFBP4, IGFBP6, IRS1, ITGA2, ITGA3, ITGB1, ITGB5, ITGBL1, KANK2, KIRREL1, KRT14, KRT5, LAMA3, LAMB1,
LAMB2, LAMC1, LAMC2, LGALS1, LIMA1, LMNA, LOX, LOXL1, LOXL2, LRP1, LTBP1, LTBP2, MARVELD1, MFGE8, MICALL1, MMP14, MMP2, MRC2, MRGPRF, MXRA5, MXRA8, MYH9, MYL9, MYLK, MYO1B,
MYO1C, MYOF, NDST1, NECTIN1, NFATC4, NFE2L1, NIBAN2, NID1, NID2, NT5E, OSMR, P3H3, PALM2AKAP2, PAMR1, PARVA, PCDHGA12, PCDHGB5, PCOLCE, PDCD1LG2, PDGFRB, PERP, PHLDA3, PKP1, PLOD1, PLXNA1,
POFUT2, PRRX1, PRRX2, PTK7, PTPN14, PTPRK, PXDC1, PXDN, RAB11FIP5, RARG, RCN3, RECK, RHBDF1, RRBP1, SACK1G, SCARF2, SDC1, SEC24D, SEC61A1, SERINC2, SERPINB5, SERPINH1, SFN, SH3BP4, SH3PXD2A,
SHC1, SLC12A4, SLC39A7, SMTN, SNX33, SPARC, SSC5D, STC2, SYDE1, TAGLN, TEAD1, THBS1, TIMP2, TPM4, TRAM2, TRIM29, TRIO, TUBB6, TWIST2, VASN, VEGFC, WNT5B, YAP1, ZC3H7B, ZDHHC5

Set: Hypodontia dysplasia of nails
